neurodevelopmental disorder with poor or absent speech, dysmorphic facies, and behavioral abnormalities
Drosophila melanogaster, Alliance of Genome Resources disease annotations

An autosomal recessive intellectual developmental disorder characterized by global developmental delay including delays in walking and speech development, with some having hypotonia and inability to walk unsupported and most being nonverbal, intellectual disability ranging from mild to severe, and behavioral features including aggression, hyperactivity, and autism that has material basis in homozygous mutation in the NAV3 gene on chromosome 12q21.

Identifier: DOID:0070815
Synonyms: NAV3-ASSOCIATED NEURODEVELOPMENTAL DISORDER; NEDSFB; NEDUA; UMAIR-ALFADHEL NEURODEVELOPMENTAL DISORDER
Parent terms: is a autosomal recessive intellectual developmental disorder; is a Facies; is a Language Development Disorders
Evidence codes: IEA electronic annotation

Associated genes (1):
- sick (sickie): implicated via orthology, IEA based on NAV3 (Hsa)
